# Microcephaly, Congenital Cataract, and Psoriasiform Dermatitis

Organism: Homo sapiens
Source: Rat Genome Database disease ontology annotations
Evidence codes: IAGP association of genotype and phenotype

An inborn error of cholesterol metabolism that is characterized by accumulation of a large amount of methylsterols, particularly dimethylsterols.

Genes annotated directly (1):
- MSMO1 (methylsterol monooxygenase 1): IAGP from ClinVar; IAGP from OMIM; IAGP from ClinVar PMID:25741868; 1 more

Identifier: DOID:9002853
Synonyms: MCCPD; MICROCEPHALY-CONGENITAL CATARACT-PSORIASIFORM DERMATITIS SYNDROME; MICROCEPHALY, CONGENITAL CATARACTS, AND PSORIASIFORM DERMATITIS; MSMO1-RELATED CONDITION; SC4MOL DEFICIENCY
Parent terms: is a microcephaly; is a dermatitis; is a cataract
